Phospholipase A2 inhibitor
Homo sapiens, Human Protein Atlas

Genes (3):
- ANXA3 (annexin A3)
- SCGB1A1 (secretoglobin family 1A member 1)
- ANXA1 (annexin A1)
